# neuroblastoma cell

Organism: Mus musculus
Source: TISSUES (Jensen lab), knowledge channel; confidence from 1 to 5
Aspect: BrendaTissueOBO

Malignant tumour cell derived from primitive ganglion cells. Mainly a tumour of childhood. Commonest sites are adrenal medulla and retroperitoneal tissue. The cells may partially differentiate into cells having the appearance of immature neurons.

Genes annotated directly: confidence 4, UniProtKB-RC (9):
- Hnrnph1 (heterogeneous nuclear ribonucleoprotein H1)
- Klf16 (Kruppel-like transcription factor 16)
- Cacna1b (calcium channel, voltage-dependent, N type, alpha 1B subunit)
- Rest (RE1-silencing transcription factor)
- Mapt (microtubule-associated protein tau)
- Ift52 (intraflagellar transport 52)
- Prima1 (proline rich membrane anchor 1)
- Sp1 (trans-acting transcription factor 1)
- Sp3 (trans-acting transcription factor 3)

Identifier: BTO:0000931
